# ZNF804A (zinc finger protein 804A)

Organism: Homo sapiens
Source: ChEA3 tissue library, endocrine glands
Content: genes co-expressed with the factor in samples of this tissue

Co-expressed genes (300):
AREG, EREG, WLS, CXCL5, ODC1, B3GNT5, BRAF, SHOX2, HASPIN, C4orf46, ATAD2, NUP58, DTL, KPNA4, KIRREL1, YES1, RBM24, MTCL3, MTPN, NCAPG2, E2F1, DIAPH3, ZNF887P, ZNF367, PVR,
KHDRBS3, MCM10, CDKN2A, SET, ERCC6L, RCOR1, YWHAG, SOCS4, CDK2, CDK17, E2F3, GNG12, CDC25A, NEMP1, ARL5B, YBX1, RAD18, TAF5, TFRC, ULBP3, PLK4, CERS1, RBL1, LRRC66, ZNF35,
GPR3, LRP12, RASAL2, MCM7, RRN3, HMGB1P14, M6PR, TICRR, WDR49, RPL21P121, DYRK3, GAS2L3, NUP153, TAF9, PSMD8, RLF, ZNF695, PAICSP1, RP4-814D15.1, SEC61A2, CDC6, EZH2, CH507-236L23.2, CH507-338C24.2, CDC42,
RAB8B, VGF, ZNF441, CDCA4, FANCB, VMA21, LIN54, HACD2, DOHH, KIF24, PLEKHF2, CTBP2P8, PLD6, NEU1, DNA2, DDX20, QSOX2, YWHAZ, MAGEA12, BATF3, ARL8B, RAD51AP1, TMEM38B, ELL, CFHR3,
OR2L1P, TEX10, LAMP2, NXPH2, RALGAPA1P1, ZBTB11, CKS1BP3, RBM27, LYPD1, SGPP1, ONECUT2, CCNE2, MTND4P32, XRCC3, TREM1, CHAF1A, ETF1, KYAT1, ALYREF, FAM111B, ZNF317, SAR1A, PPP1R15A, ATP6V1B2, FERMT2,
BAZ1B, PI4K2A, PEA15, RRAGD, SUCLA2P2, OCLM, MAGEC2, WNT16, ADAM11, OSTM1, DUTP2, C5orf34, MASTL, TLCD3A, TET1P1, GEM, PNP, EDNRA, GLA, MAGEA1, IFRD1, PPM1AP1, CDKN2B, GPNMB, HNRNPK,
PTGER2, GLIPR1, AKIRIN1, AK4, RP11-272L13.4, AGFG1, RAD23B, CDC25C, CAP1, HEXB, TUFT1, NCR3LG1, ZNF146, CTD-2269E23.2, TUBB3, HELLS, AMD1, RP11-392O18.2, RPL12P24, RHEB, RP11-45M22.4, RP11-959I15.1, CENPQ, AC004980.10, ADAM19,
ZNF670, USP1, PMAIP1, ARL13B, NFYA, NUFIP2, ZNF625-ZNF20, RPL7AP65, ZNF878, URB2, KCTD9, MKLN1, KRT18P54, TUBA1B, CSAG1, RFC5, FANCA, SSR3, EIF5A2, CEND1, PPP1R18, TUBB2A, AC006486.9, STEAP1, SEMA3C,
TNPO2, ZNF627, UBQLN1, MYH13, AC073091.2, CDCA2, RPL23AP30, ZFYVE1, GBA1, SENP1, PRDM8, ALKBH1, DPY19L1, LCORL, YTHDF2, RP11-393I2.2, SPAG5, RP11-30H9.1, MCM2, RNGTT, OTOGL, TET3, CHRM4, MAP3K19, AP1S2,
CYCS, CTD-2561J22.2, SLC35A2, ZNF433, RP11-1070B7.2, ZNF602P, MTFR2, PTGS2, SEPTIN11, SRPK2, HRH1, DONSON, BLZF1, GAPVD1, SLC3A2, UFM1, SDCBP, SLBP, PDC, AC004951.5, CABLES2, ZNF680P1, MOB1A, NCS1, CXADR,
MMP16, ZSCAN20, ZNF473, DMRTA1, RFK, MTND5P26, DCBLD2, CLK3P2, RHOQP1, VCX3A, ATP6V0D1, KCTD4, MEX3C, WDR76, XPO6, RP11-330M2.4, PEX13, MAGEA2B, TOP3A, CD70, DZIP1L, PTBP3, RP11-673E1.3, TOR1B, NRAS,
CUL2, RP11-14I17.1, CAVIN1, HEATR1, HDGFL1, NXT2, PRPS1P2, CELF1, GPRIN1, RNF114, CTD-2540L5.9, CTD-2410N18.5, TWSG1, PAGE2, TMEFF1, ZNF281, ZNF654, CIP2A, NPBWR1, ABCE1, SERPINB2, CTC-398G3.6, RBM15, CXCL3, CLIC4
